mRNA-containing ribonucleoprotein complex export from nucleus (GO:0071427)
Drosophila melanogaster, FlyEnrichr library GO Biological Process 2018

Set type: genes annotated to a Gene Ontology biological process

Genes (22):
PCID2, thoc7, mbo, Nup133, sqd, sbr, mago, Nup160, tex, Cbp80, xmas, CG10466, CG7907, Nup107, tsu, Nup75, CG18178, thoc5, Hpr1, e(y)2, tho2, Hel25E
